iDC
Homo sapiens, xCell

Signature 1 from HPCA (11):
ALDH1A2, ALOX15, CCL13, CCL17, CCL18, CCL23, CCL24, CD209, F13A1, FCER2, IL3RA

Signature 2 from HPCA (10):
ALDH1A2 ALOX15 CCL13 CCL17 CCL24 CD86 CLEC10A FCER2 IL3RA SPINT2

Signature 3 from HPCA (8):
- CCL18 (C-C motif chemokine ligand 18)
- ALOX15 (arachidonate 15-lipoxygenase)
- CCL13 (C-C motif chemokine ligand 13)
- CCL17 (C-C motif chemokine ligand 17)
- CCL24 (C-C motif chemokine ligand 24)
- CCL23 (C-C motif chemokine ligand 23)
- F13A1 (coagulation factor XIII A chain)
- CD209 (CD209 molecule)
